# protein deubiquitination

Organism: Escherichia coli K-12
Source: Gene Ontology annotations
Aspect: biological process
Evidence codes: IDA direct assay

The removal of one or more ubiquitin groups from a protein.

Genes annotated directly (1):
- elaD (protease ElaD): acts upstream of or within, IDA PMID:17440617

Identifier: GO:0016579
Synonyms: deubiquitination; protein deubiquitinylation; protein deubiquitylation
Parent terms: is a protein modification by small protein removal
